Relations of Homo sapiens E2F5 in curated interaction databases, through Pathway Commons

E2F5 interacts with ARID1A (HPRD) [PMID 17255939]; BIRC5 (BIND) [PMID 15271987]; BRCC3 (IntAct/BioGRID) [PMID 19615732]; CDK2 (BioGRID) [PMID 33961781]; CDKN1A (BioGRID) [PMID 33961781]; CREBBP (HPRD) [PMID 10783242]; DNMT1 (HPRD) [PMID 7760804]; DNMT3L (BioGRID) [PMID 24952347]; E2F1 (BioGRID/HPRD) [PMID 17255939, 24981860]; E2F2 (BioGRID) [PMID 24981860]; E2F3 (BioGRID) [PMID 24981860]; E2F4 (BioGRID/HPRD) [PMID 12150994, 17255939, 24981860]; E2F6 (BioGRID) [PMID 24981860]; EP300 (HPRD) [PMID 7760804, 12789259]; GGA1 (IntAct/BioGRID) [PMID 28514442, 33961781]; GMNN (IntAct/BioGRID) [PMID 28514442, 33961781]; HDAC1 (HPRD) [PMID 7760804, 11319226, 12789259, 17255939]; HDAC2 (HPRD) [PMID 17255939]; HDAC3 (HPRD) [PMID 17255939]; HNF4A (BIND) [PMID 14988562]; KAT5 (HPRD) [PMID 17255939]; KMT2D (BioGRID) [PMID 16951254]; LBX1 (HPRD) [PMID 17255939]; LIN37 (BioGRID) [PMID 33961781]; LIN54 (IntAct) [PMID 17531812].
E2F5 interacts with MAGEA9 (BioGRID) [PMID 33961781]; MAGEA9B (BioGRID) [PMID 33961781]; MIB1 (BioGRID) [PMID 31462741]; MT1G (BIND) [PMID 15735762]; MYC (BIND) [PMID 7892279]; PCGF6 (BioGRID) [PMID 24981860]; PRPF38A (IntAct/BioGRID) [PMID 27173435]; RB1 (IntAct/BioGRID) [PMID 12502741, 16360038, 24981860]; RBL1 (BioGRID/HPRD) [PMID 7760804, 7892279, 12150994]; RBL2 (BIND/IntAct/BioGRID/HPRD) [PMID 7760804, 7892279, 11319226, 11756542, 12789259, 16600870 and 1 more]; SIN3A (HPRD) [PMID 17255939]; SMAD3 (HPRD) [PMID 12150994]; SMAD4 (HPRD) [PMID 12150994]; SMARCA2 (HPRD) [PMID 17255939]; SMARCA4 (HPRD) [PMID 17255939]; SMARCC1 (HPRD) [PMID 17255939]; STAT3 (HPRD) [PMID 17255939]; SUV39H1 (HPRD) [PMID 7760804, 12789259]; TFDP1 (BIND/IntAct/DIP/BioGRID/HPRD) [PMID 7760804, 7892279, 9464260, 12150994, 24981860, 27705803]; TFDP2 (IntAct/BioGRID) [PMID 26186194, 28514442, 33961781]; USH2A (BIND) [PMID 15735762]; XPO1 (HPRD) [PMID 12089160].
E2F5 is in a complex with DNMT1 (CORUM) [PMID 12789259]; E2F4 (IntAct/CORUM) [PMID 12150994, 12789259, 14681455, 23842645, 35082292]; EP300 (CORUM) [PMID 12789259]; HDAC1 (CORUM) [PMID 12789259]; LIN37 (IntAct) [PMID 14681455, 23842645, 35082292]; LIN52 (IntAct) [PMID 14681455, 23842645, 35082292]; LIN54 (IntAct) [PMID 14681455, 23842645, 35082292]; LIN9 (IntAct) [PMID 14681455, 23842645, 35082292]; RBBP4 (IntAct) [PMID 14681455, 23842645, 35082292]; RBL1 (IntAct/CORUM) [PMID 12150994, 14681455, 23842645, 35082292]; RBL2 (IntAct/CORUM) [PMID 7760804, 12789259, 14681455, 23842645, 35082292]; SMAD3 (CORUM) [PMID 12150994]; SMAD4 (CORUM) [PMID 12150994]; SUV39H1 (CORUM) [PMID 12789259]; TFDP1 (IntAct/CORUM) [PMID 7760804, 12150994, 14681455, 23842645, 35082292]; TFDP2 (IntAct) [PMID 14681455, 23842645, 35082292].